Monocytes, Tonsil
Mus musculus, singleCellBase

Papers: Human in vivo-generated monocyte-derived dendritic cells and macrophages cross-present antigens through a vacuolar pathway
Tissue: Tonsil

Markers, PMID 29967419 (5):
- Ctss (cathepsin S)
- Fcna (ficolin A)
- Lyz1 (lysozyme 1)
- S100a9 (S100 calcium binding protein A9 (calgranulin B))
- VCAN.
